Organism: Homo sapiens
Source: miEAA, NPInter mature

microRNAs (8):
- hsa-miR-6866-3p
- hsa-miR-125b-5p
- hsa-miR-323a-3p
- hsa-miR-188-3p
- hsa-miR-205-5p
- hsa-miR-489-3p
- hsa-miR-4319
- hsa-miR-125a-3p

microRNA set: NONHSAG025994
